response to strigolactone
Arabidopsis thaliana, Gene Ontology annotations

Any process that results in a change in state or activity of a cell or an organism (in terms of movement, secretion, enzyme production, gene expression, etc.) as a result of a strigolactone stimulus.

Identifier: GO:1902347
Parent terms: is a response to lipid; is a response to oxygen-containing compound
Child terms with annotated genes: cellular response to strigolactone (1)
Aspect: biological process
Evidence codes: IEA electronic annotation; IMP mutant phenotype

Genes annotated directly (9):
- ABCB19 (ATP binding cassette subfamily B19): acts upstream of or within positive effect, IMP PMID:30865619
- AT1G07200 (Double Clp-N motif-containing P-loop nucleoside triphosphate hydrolases superfamily protein): acts upstream of or within, IMP PMID:23893171
- AT2G40130 (Double Clp-N motif-containing P-loop nucleoside triphosphate hydrolases superfamily protein): acts upstream of or within, IMP PMID:23893171 | involved in, IEA
- AT4G30350 (Double Clp-N motif-containing P-loop nucleoside triphosphate hydrolases superfamily protein): acts upstream of or within, IMP PMID:23893171 | involved in, IEA
- AT5G57710 (Double Clp-N motif-containing P-loop nucleoside triphosphate hydrolases superfamily protein): acts upstream of or within, IMP PMID:23893171 | involved in, IEA
- BRC1 (TCP family transcription factor): involved in, IMP PMID:30865619
- CRY1 (cryptochrome 1): involved in, IMP PMID:24126495; IEA
- CRY2 (cryptochrome 2): involved in, IMP PMID:24126495; IEA
- TCP12 (TCP domain protein 12): involved in, IMP PMID:30865619

Further genes annotated to more specific terms (1):
AT3G03990
